Structure: ABalpapappa
Species: Caenorhabditis elegans
Database: WormBase anatomy annotations
Description: embryonic cell
Identifier: WBbt:0006715
Parent terms: is a apoptotic cell; is a embryonic cell

Genes expressed here (3):
- egl-18 (Putative transcription factor egl-18): WBPaper00004833
- elt-6 (Transcription factor elt-6): WBPaper00004833
- hcp-3 (Histone H3-like centromeric protein hcp-3): uncertain, WBPaper00005281
